Organism: Homo sapiens
Source: CellMarker 2.0
Tissue: Tonsil
Condition: normal

Marker genes (5):
- B3GAT1 (beta-1,3-glucuronyltransferase 1): reported as CD57; experiment (PMID 25654980)
- BTLA (B and T lymphocyte associated): experiment (PMID 25654980)
- CXCR5 (C-X-C motif chemokine receptor 5): experiment (PMID 25654980)
- ICOS (inducible T cell costimulator): experiment (PMID 25654980)
- PDCD1 (programmed cell death 1): reported as PD-1; experiment (PMID 25654980)

Cell type: T helper cell, Tonsil
Cell Ontology: CL:0000912
Papers: Circulating CXCR5+CD4+helper T cells in systemic lupus erythematosus patients share phenotypic properties with germinal center follicular helper T cells and promote antibody production. Lupus 2015 (PMID 25654980)
